Organism: Homo sapiens
Source: Probes & Drugs

Targets (6):
- AMPC: biochemical pActivity 5.3
- FBXO3 (F-box protein 3): biochemical pActivity 4.6
- KMT2A (lysine methyltransferase 2A): biochemical pActivity 4.45
- MAPT (microtubule associated protein tau): biochemical pActivity 5.2
- MEN1 (menin 1): biochemical pActivity 4.45
- PKM (pyruvate kinase M1/2): biochemical pActivity 5.45

Compound: PD226329
